Organism: Bos taurus
Source: Gene Ontology annotations
Aspect: biological process
Evidence codes: IEA electronic annotation; ISS sequence or structural similarity

Genes annotated directly (1):
- ARID5A (AT-rich interaction domain 5A): involved in, ISS

Genes annotated directly: involved in, IEA (4):
LARP4B ELAVL4 TENT4B TENT4A

GO term: positive regulation of 3'-UTR-mediated mRNA stabilization
Any process that activates or increases the frequency, rate or extent of 3'-UTR-mediated mRNA stabilization.
Identifier: GO:1905870
Synonyms: positive regulation of 3'-untranslated region-mediated mRNA stabilization; up regulation of 3'-untranslated region-mediated mRNA stabilization; up regulation of 3'-UTR-mediated mRNA stabilization; up-regulation of 3'-untranslated region-mediated mRNA stabilization; up-regulation of 3'-UTR-mediated mRNA stabilization; upregulation of 3'-untranslated region-mediated mRNA stabilization
Parent terms: is a positive regulation of gene expression; is a regulation of 3'-UTR-mediated mRNA stabilization
Regulates: positively regulates 3'-UTR-mediated mRNA stabilization
